# muscle layer of ventral pelvic urethra of male

Organism: Mus musculus
Source: Alliance of Genome Resources curated wild-type expression
Aspect: anatomical structure

The muscle layer of ventral pelvic urethra of male (TS:23-TS:27). The thicker layer of smooth muscle towards the outside of the pelvic urethra. Subdivided into dorsal/ventral (to TS:27). Marked by proteins expressed by smooth muscle cells, such as smooth muscle alpha actin (Acta2).

Genes expressed here (55):
- Acta2 (actin alpha 2, smooth muscle, aorta): (TS25, RNA in situ) PMID:21905163; (TS25, RNA in situ)
- Actg2 (actin, gamma 2, smooth muscle, enteric): (TS25, RNA in situ); (TS25, RNA in situ) PMID:21905163
- Adgre1 (adhesion G protein-coupled receptor E1): (TS25, RNA in situ) PMID:21905163; (TS25, RNA in situ)
- Amhr2 (anti-Mullerian hormone type 2 receptor): (TS25, RNA in situ) PMID:21905163; (TS25, RNA in situ)
- Bmi1 (Bmi1 proto-oncogene, polycomb ring finger): (TS25, RNA in situ); (TS25, RNA in situ) PMID:21905163
- Cd24a (CD24a antigen): (TS25, RNA in situ) PMID:21905163; (TS25, RNA in situ)
- Cd44 (CD44 antigen): (TS25, RNA in situ)
- Crabp1 (cellular retinoic acid binding protein I): (TS25, RNA in situ) PMID:21905163; (TS25, RNA in situ)
- Ddr2 (discoidin domain receptor family, member 2): (TS25, RNA in situ); (TS25, RNA in situ) PMID:21905163
- Dnmt1 (DNA methyltransferase 1): (TS23, RNA in situ); (TS25, RNA in situ) PMID:21905163; 2 more
- Dnmt3a (DNA methyltransferase 3A): (TS24, RNA in situ); (TS25, RNA in situ); 1 more
- Dnmt3b (DNA methyltransferase 3B): (TS23, RNA in situ); (TS25, RNA in situ) PMID:21905163; 2 more
- Ebf3 (early B cell factor 3): (TS25, RNA in situ); (TS25, RNA in situ) PMID:21905163
- Elf3 (E74-like factor 3): (TS23, RNA in situ)
- Etv1 (ets variant 1): (TS25, RNA in situ) PMID:21905163; (TS25, RNA in situ)
- Fgf9 (fibroblast growth factor 9): (TS25, RNA in situ) PMID:21905163; (TS25, RNA in situ)
- Gata2 (GATA binding protein 2): (TS23, RNA in situ)
- Ilf3 (interleukin enhancer binding factor 3): (TS25, RNA in situ) PMID:21905163; (TS25, RNA in situ)
- Itga4 (integrin alpha 4): (TS25, RNA in situ)
- Kdm1a (lysine (K)-specific demethylase 1A): (TS25, RNA in situ); (TS25, RNA in situ) PMID:21905163; 2 more
- Kit (Kit proto-oncogene receptor tyrosine kinase): (TS25, RNA in situ) PMID:21905163; (TS25, RNA in situ)
- Kremen1 (kringle containing transmembrane protein 1): (TS25, RNA in situ) PMID:21905163; (TS25, RNA in situ)
- Krt20 (keratin 20): (TS25, RNA in situ) PMID:21905163; (TS25, RNA in situ)
- Lef1 (lymphoid enhancer binding factor 1): (TS25, RNA in situ) PMID:21905163
- Lhx4 (LIM homeobox protein 4): (TS23, RNA in situ)
- Lrp5 (low density lipoprotein receptor-related protein 5): (TS25, RNA in situ); (TS25, RNA in situ) PMID:21905163
- Lrp6 (low density lipoprotein receptor-related protein 6): (TS25, RNA in situ) PMID:21905163
- Meis1 (Meis homeobox 1): (TS23, RNA in situ)
- Mif (macrophage migration inhibitory factor (glycosylation-inhibiting factor)): (TS25, RNA in situ) PMID:21905163; (TS25, RNA in situ)
- Mrps17 (mitochondrial ribosomal protein S17): (TS23, RNA in situ)
- Ndrg2 (N-myc downstream regulated gene 2): (TS23, RNA in situ)
- Pelo (pelota mRNA surveillance and ribosome rescue factor): (TS25, RNA in situ); (TS25, RNA in situ) PMID:21905163
- Ptk2 (PTK2 protein tyrosine kinase 2): (TS25, RNA in situ); (TS25, RNA in situ) PMID:21905163
- Rac1 (Rac family small GTPase 1): (TS25, RNA in situ); (TS25, RNA in situ) PMID:21905163
- Rnf187 (ring finger protein 187): (TS25, RNA in situ) PMID:21905163; (TS25, RNA in situ)
- Ror2 (receptor tyrosine kinase-like orphan receptor 2): (TS25, RNA in situ) PMID:21905163; (TS25, RNA in situ)
- Rspo4 (R-spondin 4): (TS25, RNA in situ)
- Rtn2 (reticulon 2 (Z-band associated protein)): (TS23, RNA in situ)
- Rtn4 (reticulon 4): (TS23, RNA in situ)
- Satb1 (special AT-rich sequence binding protein 1): (TS23, RNA in situ)
- Sema3c (sema domain, immunoglobulin domain (Ig), short basic domain, secreted, (semaphorin) 3C): (TS25, RNA in situ) PMID:21905163
- Six6 (sine oculis-related homeobox 6): (TS23, RNA in situ)
- Sox10 (SRY (sex determining region Y)-box 10): (TS25, RNA in situ); (TS25, RNA in situ) PMID:21905163
- Sqstm1 (sequestosome 1): (TS23, RNA in situ)
- Tmprss2 (transmembrane protease, serine 2): (TS25, RNA in situ)
- Wdr77 (WD repeat domain 77): (TS25, RNA in situ); (TS25, RNA in situ) PMID:21905163
- Wif1 (Wnt inhibitory factor 1): (TS25, RNA in situ)
- Wnt1 (WNT family member 1): (TS25, RNA in situ)
- Wnt11 (WNT family member 11): (TS25, RNA in situ)
- Wnt2 (WNT family member 2): (TS25, RNA in situ)
- Wnt2b (wingless-type MMTV integration siteWNT): (TS25, RNA in situ)
- Wnt3a (WNT family member 3A): (TS25, RNA in situ)
- Wnt9a (WNT family member 9A): (TS25, RNA in situ)
- Zeb2 (zinc finger E-box binding homeobox 2): (TS25, RNA in situ)
- Zim1 (zinc finger, imprinted 1): (TS23, RNA in situ)

Identifier: EMAPA:31555
Parent terms: part of muscle layer of pelvic urethra of male
